# Rheumatoid arthritis

Organism: Homo sapiens
Source: Harmonizome dataset GWAS Catalog SNP-Phenotype Associations
Set type: phenotype
Association: gene-phenotype associations by manual GWAS curation
Measurement: genetic association by data aggregation from genome-wide association and other genetic association studies

An arthritis that is an autoimmune disease which attacks healthy cells and tissue located_in joint. (Human Disease Ontology, DOID_7148)

Genes (77):
- TSBP1 (testis expressed basic protein 1)
- PHTF1 (putative homeodomain transcription factor 1)
- CCR6 (C-C motif chemokine receptor 6)
- CTLA4 (cytotoxic T-lymphocyte associated protein 4)
- ANKRD55 (ankyrin repeat domain 55)
- ARID5B (AT-rich interaction domain 5B)
- DPP4 (dipeptidyl peptidase 4)
- NFKBIE (NFKB inhibitor epsilon)
- STAT4 (signal transducer and activator of transcription 4)
- PADI4 (peptidyl arginine deiminase 4)
- LINC01104 (long independently transcribed non-coding RNA 1104)
- RASGRP1 (RAS guanyl releasing protein 1)
- CD40 (CD40 molecule)
- PTPN2 (protein tyrosine phosphatase non-receptor type 2)
- MICA (MHC class I polypeptide-related sequence A)
- CDK5RAP2 (CDK5 regulatory subunit associated protein 2)
- SYNGR1 (synaptogyrin 1)
- REL (REL proto-oncogene, NF-kB subunit)
- MECP2 (methyl-CpG binding protein 2)
- TYK2 (tyrosine kinase 2)
- SPRED2 (sprouty related EVH1 domain containing 2)
- IL2RA (interleukin 2 receptor subunit alpha)
- PLD4 (phospholipase D family member 4)
- TRAF1 (TNF receptor associated factor 1)
- LOC100506023
- ANXA3 (annexin A3)
- MTF1 (metal regulatory transcription factor 1)
- UBASH3A (ubiquitin associated and SH3 domain containing A)
- MACIR (macrophage immunometabolism regulator)
- TNPO3 (transportin 3)
- PHF19 (PHD finger protein 19)
- PLCL2 (phospholipase C like 2)
- RAD51B (RAD51 paralog B)
- SUOX (sulfite oxidase)
- LOC399716
- LOC101929761
- PDE2A (phosphodiesterase 2A)
- ATG5 (autophagy related 5)
- CD226 (CD226 molecule)
- STAG1 (STAG1 cohesin complex component)
- RABEP1 (rabaptin, RAB GTPase binding effector protein 1)
- FLACC1 (flagellum associated containing coiled-coil domains 1)
- PRKCH (protein kinase C eta)
- JAZF1 (JAZF zinc finger 1)
- GATA3 (GATA binding protein 3)
- PPIL4 (peptidylprolyl isomerase like 4)
- WDFY4 (WDFY family member 4)
- AIRE (autoimmune regulator)
- IL6R (interleukin 6 receptor)
- CDK6 (cyclin dependent kinase 6)
- RTKN2 (rhotekin 2)
- CASTOR1 (cytosolic arginine sensor for mTORC1 subunit 1)
- ACOXL (acyl-CoA oxidase like)
- SFTPD (surfactant protein D)
- EOMES (eomesodermin)
- FADS2 (fatty acid desaturase 2)
- TEC (tec protein tyrosine kinase)
- FAM107A (family with sequence similarity 107 member A)
- RPP14 (ribonuclease P/MRP subunit p14)
- OS9 (OS9 endoplasmic reticulum lectin)
- KIF5A (kinesin family member 5A)
- MMEL1 (membrane metalloendopeptidase like 1)
- IRF5 (interferon regulatory factor 5)
- BLTP1 (bridge-like lipid transfer protein family member 1)
- GCH1 (GTP cyclohydrolase 1)
- CD247 (CD247 molecule)
- TNFAIP3 (TNF alpha induced protein 3)
- ARHGEF3 (Rho guanine nucleotide exchange factor 3)
- VPS37C (VPS37C subunit of ESCRT-I)
- GMCL2 (germ cell-less 2, spermatogenesis associated)
- PRKCB (protein kinase C beta)
- BLK (BLK proto-oncogene, Src family tyrosine kinase)
- SH2B3 (SH2B adaptor protein 3)
- TRHDE (thyrotropin releasing hormone degrading enzyme)
- IL2RB (interleukin 2 receptor subunit beta)
- ARL15 (ARF like GTPase 15)
- ANAPC4 (anaphase promoting complex subunit 4)

Link: https://www.ebi.ac.uk/gwas/search?query=Rheumatoid arthritis
